Organism: Homo sapiens
Source: Harmonizome dataset PFOCR Pathway Figure Associations 2024
Set type: pathway
Association: protein-pathway associations extracted from figures in published literature
Measurement: association by literature curation

Genes (9):
MYD88, SOCS1, CGAS, IFNAR1, IFNAR2, MAVS, SOCS3, TBK1, TRAF6

Gene set: PMC10874285__F1
HCV inhibits the innate immune response (Pathway Figure Optical Character Recognition, )
Study: PMC10874285
Link: https://pfocr.wikipathways.org/figures/PMC10874285__F1.html
